Organism: Homo sapiens
Source: ChIP-Atlas target genes
Method: ChIP-seq peaks within 1 kb of the transcription start site, averaged over public experiments; at most 1,000 genes are listed

Genes ranked by mean peak score (56):
NPAS4, HTR5A, PDE4A, IQSEC3, RPF1, HPCA, XKR7, NR3C1, BMAL1, SST, UCKL1, MPND, ARID4A, P4HB, TPRKB, TPGS2, RAB37, GSTA4, XKR6, MTRNR2L2, DOLPP1, CYB5R4, CPLX2, CHD2, UBE3C,
CELSR3, CDK5RAP2, SLC35E2B, LEMD2, NOP53, NEUROD4, KCNB1, WDR36, GPR137, SLC39A3, GLRA1, AP2A2, CXXC1, TCERG1, ENOSF1, CCDC174, CSTF2T, PPFIA4, FGGY, CLPB, BARHL1, LARP1, NGDN, SPDYE6, RPS29,
PIGO, RNF216, JUP, FEM1A, CCDC124, ARHGEF35

Factor: ZNF396 (zinc finger protein 396)
